Organism: Homo sapiens
Source: miEAA, TransmiR Transcription factors precursor

microRNAs (2):
- hsa-mir-29a
- hsa-mir-378a

microRNA set: IL4
